Organism: Mus musculus
Source: miEAA, miRWalk GO mature

microRNAs (12):
- mmu-let-7b-5p
- mmu-miR-136-5p
- mmu-miR-17-5p
- mmu-miR-190a-5p
- mmu-miR-19b-3p
- mmu-miR-223-3p
- mmu-miR-297a-5p
- mmu-miR-301b-3p
- mmu-miR-324-3p
- mmu-miR-340-5p
- mmu-miR-541-5p
- mmu-miR-9-5p

microRNA set: GO0032012 regulation of arf protein signal transduction
